Organism: Homo sapiens
Source: ChEA3 tissue library, breast
Content: genes co-expressed with the factor in samples of this tissue

Co-expressed genes (299):
OR11H4, OR4D1, OR1L6, OR4C2P, CIMIP7, OR10AB1P, MT1JP, OR4C50P, OR2AT2P, SOX30, RP11-548K12.12, CTD-2620I22.2, OR5D3, MTND6P1, AC008173.1, MIPEPP2, RP11-703P11.1, PIGPP2, OR4S2, RPS15AP7, RP11-468N14.6, OR9M1P, OR7G15P, GAPDHP34, RP1-127L4.10,
PRSS58, RPA2P2, RP11-432M8.1, OR10J1, SLCO3A1, OR52H2P, OR13C7, USF2, ATG3P1, PTTG2, IGLV8OR8-1, AMELY, RP11-30P21.2, C11orf42, RP11-147B8.1, MIX23P2, MTCO2P6, FDPSP6, OR2M7, UBQLN3, RCVRN, SIGLEC7, OR2AM1P, CTD-2533K21.3, TPM3P3,
GPR6, OR2S2, RP11-40H19.1, RBM22P12, RP11-125H8.1, OR10J3, OR4D2, RP11-308N19.5, KCNJ18, OR7G3, RP11-611O2.2, RP11-235D19.4, LHX5, DNAJC19P9, RNF157, OR8T1P, RPS23P1, RP11-632K21.3, HSPD1P14, C16orf90, CCDC70, RP11-384B12.2, RP11-558F24.2, RBM17P3, OR7E148P,
RP11-548K12.13, CFAP65, ABHD17AP4, BMS1P21, OR51D1, OR52Z1, HK2P1, TSKS, DUSP26, RP11-494M8.1, FSHB, OR2T34, KCTD8, SYT2, RTL1, OR10J8P, AP004289.2, OR2F1, NRXN1, OR52N4, DLG4, RP11-265B8.5, GGT7, BTF3P11, OR3A1,
OR7A3P, RP11-747I9.1, COX6CP2, RP11-456N14.6, NAB2, KDM4E, OR4D7P, ENO4, CACYBPP1, AC006026.9, EEF1A1P32, RP11-560I19.2, HROB, FAM27E3, OR1J1, SLC16A6P1, TAAR8, RP1-142F18.2, RP11-735A19.2, CCDC60, GPR45, SLC10A4, SIGLEC17P, CYP26A1, GJA8,
OR2D2, DUX4L4, RP11-368M16.10, C22orf31, PITPNM2, R3HDM2P2, OR7C2, AC108938.5, KCNG2, NDUFS8, CTD-2613O8.1, FOXB2, CTNND2, CNGA2, ZNF736P9Y, NPM1P10, IFITM5, OR1E3, ARMC12, NYAP1, CAMKV, RP11-452K12.6, MRPS11P1, RP11-178D12.2, CTD-2290P7.1,
CACNA1I, RPL7P34, KLF7, RABEPKP1, BRD7P2, HMX3, CTD-2270N23.1, CTD-2054N24.1, GTF3AP1, AP1B1P1, HNRNPCP3, NPM1P17, PGAM1P5, MTCO1P31, ASIC5, RPSAP44, RP11-306K13.1, FAM186B, SPRR2B, ADRA1A, PGAM2, SERTM1, AC092573.2, NDFIP1P1, EEF1A1P33,
FEV, OR52K3P, KCNMB2, OR52U1P, KLF7P1, RP11-173G21.1, RP11-69L16.5, CH507-210P18.3, ACOD1, TRAV13-2, CCL15, OR10J2P, VEZF1P1, ULBP3, NAP1L5, OR52K2, MAP2K4P1, OR2T6, SSU72L6, C1QL4, RP11-6L6.2, HNRNPCP7, TRPM3, AC115115.4, KCNQ4,
TARDBPP2, DMRTC1, ARMH4, SPATC1, TTC9B, OR10Q2P, SAP18P2, MT1M, FEZF1, CRYBA1, OR52E8, RP11-341A11.3, OR1E1, PRKACG, OR8C1P, OR2AT1P, AAAS, TGFB1, AC012497.2, MTCO1P6, RP11-973N13.2, RHOH, RP11-249L12.1, IGHV1OR15-9, PABPC1L2A,
RP4-576H24.4, KLF16, OR52E5, SPRR2F, SUMO2P3, AKR1B1P7, RP11-358N4.3, PPP1R2B, FRZB, RP11-497J7.1, RPL7AP6, AKAP3, AC005559.3, TCP11X3P, RP11-134E15.2, SALL4P1, RP3-348I23.3, LRFN1, GRIK4, SST, OR2T3, CHTF8P1, LSM7, EEF1A1P42, ABCF2P1,
RP11-401E5.2, PAPPA2, DNAI1, UNC5CL, GRIN2A, CTD-3162L10.5, RP11-241F15.5, OR11H7, KDM3A, CA15P2, CD2BP2, RBM10, ISL2, GRIN2D, RP11-347C18.4, PM20D1, TMEM196, NTRK3, VSX2, SCN7A, NPAS4, RPE65, ZSWIM9, OR5AP1P, EEF1A1P27,
OR4C6, AC144838.3, DQX1, PHF2, SIRPAP1, PDE11A, TULP1, CFL1P4, FMO6P, SOX14, HCFC2, RP11-730A19.5, MAPKAPK3, VPS35P1, RPL7P20, RXFP3, TM6SF2, WRAP53, GARIN2, MYBPH, KLK13, MYLKP1, RP13-130D24.1, SNAP23P1

Transcription factor: BHLHE22 (basic helix-loop-helix family member e22)
